Organism: Gallus gallus
Source: miRDB v6.0
Method: targets predicted by MirTarget, scored from 50 to 100; a score above 80 is most likely real

Predicted targets, score 80 to 90 (29):
- AGMO (alkylglycerol monooxygenase)
- BAG5 (BAG cochaperone 5)
- CA7 (carbonic anhydrase 7)
- DIRAS2 (DIRAS family GTPase 2)
- FAM126B (family with sequence similarity 126 member B)
- FOXJ1 (forkhead box J1)
- GTF2A1 (general transcription factor IIA subunit 1)
- HAPLN1 (hyaluronan and proteoglycan link protein 1)
- HOOK3 (hook microtubule tethering protein 3)
- IRF4 (interferon regulatory factor 4)
- KCNG3 (potassium voltage-gated channel modifier subfamily G member 3)
- KIF3A (kinesin family member 3A)
- LRIT2 (leucine rich repeat, Ig-like and transmembrane domains 2)
- MAPRE1 (microtubule associated protein RP/EB family member 1)
- MARCHF5 (membrane associated ring-CH-type finger 5)
- MN1 (MN1 proto-oncogene, transcriptional regulator)
- NAA16 (N(alpha)-acetyltransferase 16, NatA auxiliary subunit)
- NAF1 (nuclear assembly factor 1 ribonucleoprotein)
- NECAP1 (NECAP endocytosis associated 1)
- NKAPL (NFKB activating protein like)
- RAB22A (RAB22A, member RAS oncogene family)
- RASSF3 (Ras association domain family member 3)
- RPS6KA5 (ribosomal protein S6 kinase A5)
- SEMA3A (semaphorin 3A)
- SLC13A1 (solute carrier family 13 member 1)
- STAC (SH3 and cysteine rich domain)
- TMEM132B (transmembrane protein 132B)
- TOMM20 (translocase of outer mitochondrial membrane 20)
- UBE2N (ubiquitin conjugating enzyme E2 N)

Predicted targets, score 90 to 100 (5):
- CHL1 (cell adhesion molecule L1 like)
- JCHAIN (joining chain of multimeric IgA and IgM)
- SYNPO2 (synaptopodin 2)
- THNSL1 (threonine synthase like 1)
- UBE2L3 (ubiquitin conjugating enzyme E2 L3)

Transcript models since retired from RefSeq, score 80 or more (14):
XM_004945071 XM_004949251 XM_015278324 XM_015279759 XM_015280494 XM_015282045 XM_015282047 XM_015286513 XM_015289465 XM_015289467 XM_015289468 XM_015293214 XM_015293216 XM_015294029

microRNA: gga-miR-1651-5p
